Organism: Homo sapiens
Source: Enrichr library GO Molecular Function 2026
Set type: genes annotated to a Gene Ontology molecular function
Resource: http://www.geneontology.org/

Genes (381):
AAK1, ABL1, ACVR1, ACVR1B, ACVR1C, ACVR2A, ACVR2B, ACVRL1, AKT1, AKT2, AKT3, ALPK1, ARAF, ATM, ATP23, ATR, AURKA, AURKB, BCKDK, BCR, BMP2K, BMPR1A, BMPR1B, BRAF, BRD2,
BRD3, BRD4, BRDT, BRSK1, BRSK2, BUB1, BUB1B, CAMK1, CAMK1D, CAMK1G, CAMK2A, CAMK2B, CAMK2D, CAMK2G, CAMK4, CAMKK1, CAMKK2, CAMKV, CASK, CCNK, CDC42BPA, CDC42BPB, CDC42BPG, CDC7, CDK1,
CDK10, CDK11A, CDK11B, CDK12, CDK13, CDK14, CDK15, CDK16, CDK17, CDK18, CDK19, CDK2, CDK20, CDK3, CDK4, CDK5, CDK6, CDK7, CDK8, CDK9, CDKL1, CDKL2, CDKL3, CDKL4, CDKL5,
CHEK1, CHEK2, CHUK, CILK1, CIT, CLK1, CLK2, CLK3, CLK4, CPNE3, CSNK1A1, CSNK1A1L, CSNK1D, CSNK1E, CSNK1G1, CSNK1G2, CSNK1G3, CSNK2A1, CSNK2A2, CSNK2A3, CSNK2B, DAPK1, DAPK2, DAPK3, DCAF1,
DCLK1, DCLK2, DCLK3, DGKQ, DMPK, DYRK1A, DYRK1B, DYRK2, DYRK3, DYRK4, EGFR, EIF2AK1, EIF2AK2, EIF2AK3, EIF2AK4, ERN1, ERN2, FAM20A, FAM20C, FASTK, FJX1, FYN, GAK, GRK2, GRK3,
GRK5, GRK6, GSK3A, GSK3B, HASPIN, HIPK1, HIPK2, HIPK3, HIPK4, HTATIP2, HUNK, IKBKB, IKBKE, ILK, IRAK1, IRAK3, IRAK4, KALRN, KSR2, LATS1, LATS2, LIMK1, LIMK2, LMTK2, LRRK1,
LRRK2, MAK, MAP2K1, MAP2K2, MAP2K6, MAP3K1, MAP3K10, MAP3K11, MAP3K12, MAP3K13, MAP3K14, MAP3K15, MAP3K2, MAP3K20, MAP3K3, MAP3K4, MAP3K5, MAP3K6, MAP3K7, MAP3K8, MAP3K9, MAP4K1, MAP4K2, MAP4K3, MAP4K4,
MAP4K5, MAPK1, MAPK11, MAPK12, MAPK13, MAPK14, MAPK15, MAPK3, MAPK4, MAPK6, MAPK7, MAPK8, MAPK9, MAPKAP1, MAPKAPK2, MAPKAPK3, MAPKAPK5, MARK1, MARK2, MARK3, MARK4, MAST1, MAST2, MAST3, MAST4,
MASTL, MELK, MINK1, MKNK1, MKNK2, MLKL, MLST8, MOK, MOS, MTOR, MYLK, MYLK2, MYLK3, MYLK4, MYO3A, MYO3B, NEK10, NEK11, NEK2, NEK3, NEK4, NEK6, NEK7, NEK8, NEK9,
NIM1K, NLK, NRBP1, NRBP2, NUAK1, NUAK2, OXSR1, PAK1, PAK2, PAK3, PAK4, PAK5, PAK6, PASK, PBK, PCK2, PDK1, PDK2, PDK3, PDK4, PDPK1, PGK1, PHKG2, PIK3R4, PIKFYVE,
PIM1, PIM2, PIM3, PINK1, PKM, PKMYT1, PKN1, PKN2, PKN3, PLK1, PLK2, PLK3, PLK4, PNCK, PPM1D, PRKAA1, PRKAA2, PRKAB2, PRKACA, PRKACB, PRKACG, PRKAG3, PRKCA, PRKCB, PRKCD,
PRKCE, PRKCG, PRKCH, PRKCI, PRKCQ, PRKCZ, PRKD1, PRKD2, PRKD3, PRKDC, PRP4K, PSKH1, PSKH2, PTK2B, RAF1, RICTOR, RIOK1, RIOK3, RIPK1, RIPK2, RIPK3, ROCK1, ROCK2, RPS6KA1, RPS6KA2,
RPS6KA3, RPS6KA4, RPS6KA5, RPS6KA6, RPS6KB1, RPS6KB2, RPTOR, SBK1, SBK3, SGK1, SGK2, SGK3, SIK1, SIK2, SIK3, SLK, SMG1, SNRK, SRPK1, SRPK2, SRPK3, STK10, STK11, STK16, STK17A,
STK17B, STK24, STK25, STK26, STK3, STK32A, STK32B, STK32C, STK33, STK36, STK38, STK38L, STK39, STK4, STKLD1, SYK, TAF1, TAF1L, TAOK1, TAOK2, TAOK3, TBK1, TESK1, TESK2, TGFBR1,
TGFBR2, TLK1, TLK2, TNIK, TOP1, TP53RK, TRIO, TRPM6, TRPM7, TSSK1B, TSSK2, TSSK3, TSSK4, TSSK6, TTBK1, TTBK2, TTK, TTN, UHMK1, ULK1, ULK2, ULK3, ULK4, VRK1, VRK2,
VRK3, WHR1, WNK1, WNK2, WNK3, WNK4

Gene set: Protein Serine/Threonine Kinase Activity (GO:0004674)
